Relations of Homo sapiens CIITA in curated interaction databases, through Pathway Commons

CIITA interacts with ACTB (BIND) [PMID 15502823]; CCNT1 (BioGRID) [PMID 28555140]; CDK1 (BioGRID) [PMID 18245089]; CREBBP (BioGRID) [PMID 11046145]; CUL3 (BioGRID) [PMID 25011449]; EP300 (BioGRID) [PMID 26871568]; EP400 (BioGRID) [PMID 26871568]; FBXO11 (BioGRID) [PMID 36179686]; GSK3B (BioGRID) [PMID 17991736]; GTF2B (BioGRID) [PMID 9177216]; H4C1 (BIND) [PMID 15502823]; H4C11 (BIND) [PMID 15502823]; H4C12 (BIND) [PMID 15502823]; H4C13 (BIND) [PMID 15502823]; H4C14 (BIND) [PMID 15502823]; H4C15 (BIND) [PMID 15502823]; H4C16 (BIND) [PMID 15502823]; H4C2 (BIND) [PMID 15502823]; H4C3 (BIND) [PMID 15502823]; H4C4 (BIND) [PMID 15502823]; H4C5 (BIND) [PMID 15502823]; H4C6 (BIND) [PMID 15502823]; H4C8 (BIND) [PMID 15502823]; H4C9 (BIND) [PMID 15502823]; HDAC1 (BioGRID) [PMID 12697811].
CIITA interacts with HDAC2 (BioGRID) [PMID 12697811, 17991736, 19041327]; HDAC4 (BioGRID/HPRD) [PMID 15964851]; HDAC5 (BioGRID/HPRD) [PMID 15964851]; IFI16 (BioGRID) [PMID 31665637]; KAT2B (BioGRID/HPRD) [PMID 11046145, 28286521]; MAPK1 (BioGRID) [PMID 18245089]; MAPK3 (BioGRID) [PMID 18245089]; NCOA1 (BioGRID/HPRD) [PMID 12933903]; NFYB (HPRD) [PMID 11003667]; NINL (BioGRID) [PMID 26485645]; PML (BioGRID) [PMID 28555140]; POLR2A (BIND) [PMID 15502823]; PPARG (BioGRID) [PMID 17611194]; PRKACA (HPRD) [PMID 11416140]; PSMC2 (BioGRID) [PMID 20351748]; PSMC3 (BioGRID) [PMID 20351748]; PSMC5 (BioGRID) [PMID 18215421, 20351748, 26871568]; RFX5 (IntAct/BioGRID/HPRD) [PMID 9177217, 10938133, 11003667, 12697811, 26871568]; RFXANK (BioGRID/HPRD) [PMID 11003667, 11463838]; SIN3B (BioGRID) [PMID 17991736]; SIRT1 (IntAct) [PMID 21890893]; SMARCA4 (BioGRID) [PMID 12077331]; TAF6 (HPRD) [PMID 9177216]; TAF9 (BioGRID) [PMID 9177216]; TBP (BioGRID) [PMID 26871568].
CIITA interacts with TRIM22 (BioGRID) [PMID 28555140]; XPO1 (BioGRID/HPRD) [PMID 12517958, 18245089]; ZXDA (IntAct) [PMID 17493635]; ZXDC (IntAct/HPRD) [PMID 16600381, 17493635].